negative regulation of ligase activity
Homo sapiens, Harmonizome dataset GO Biological Process Annotations 2015

Any process that stops or reduces the rate of ligase activity, the catalysis of the ligation of two substances with concomitant breaking of a diphosphate linkage, usually in a nucleoside triphosphate. (Gene Ontology, GO_0051352)

Link: http://amigo.geneontology.org/amigo/term/GO:0051352
Set type: biological process

Genes (73):
- PSME3 (proteasome activator subunit 3)
- PSMD10 (proteasome 26S subunit, non-ATPase 10)
- ANAPC2 (anaphase promoting complex subunit 2)
- PSMB4 (proteasome 20S subunit beta 4)
- UBB (ubiquitin B)
- CDC16 (cell division cycle 16)
- PSMA7 (proteasome 20S subunit alpha 7)
- PSME1 (proteasome activator subunit 1)
- PSMD13 (proteasome 26S subunit, non-ATPase 13)
- USP44 (ubiquitin specific peptidase 44)
- CDC23 (cell division cycle 23)
- PSMD14 (proteasome 26S subunit, non-ATPase 14)
- PSMD4 (proteasome 26S subunit ubiquitin receptor, non-ATPase 4)
- PSMA1 (proteasome 20S subunit alpha 1)
- PSMB3 (proteasome 20S subunit beta 3)
- PSMB10 (proteasome 20S subunit beta 10)
- PSMB5 (proteasome 20S subunit beta 5)
- PSMD1 (proteasome 26S subunit, non-ATPase 1)
- PSMA3 (proteasome 20S subunit alpha 3)
- UBC (ubiquitin C)
- CDC27 (cell division cycle 27)
- PSMC2 (proteasome 26S subunit, ATPase 2)
- PSMA4 (proteasome 20S subunit alpha 4)
- UBA52 (ubiquitin A-52 residue ribosomal protein fusion product 1)
- PSMC6 (proteasome 26S subunit, ATPase 6)
- PSMD11 (proteasome 26S subunit, non-ATPase 11)
- PSMD12 (proteasome 26S subunit, non-ATPase 12)
- PSMB7 (proteasome 20S subunit beta 7)
- PSMA6 (proteasome 20S subunit alpha 6)
- BAG5 (BAG cochaperone 5)
- BUB1B (BUB1 mitotic checkpoint serine/threonine kinase B)
- PSMD5 (proteasome 26S subunit, non-ATPase 5)
- UBE2E1 (ubiquitin conjugating enzyme E2 E1)
- ANAPC4 (anaphase promoting complex subunit 4)
- PSMF1 (proteasome inhibitor subunit 1)
- CDC20 (cell division cycle 20)
- UBE2D1 (ubiquitin conjugating enzyme E2 D1)
- PSMD9 (proteasome 26S subunit, non-ATPase 9)
- PARK7 (Parkinsonism associated deglycase)
- PSMB8 (proteasome 20S subunit beta 8)
- PSMC1 (proteasome 26S subunit, ATPase 1)
- PSMA5 (proteasome 20S subunit alpha 5)
- PSMD7 (proteasome 26S subunit, non-ATPase 7)
- PSMD6 (proteasome 26S subunit, non-ATPase 6)
- ANAPC1 (anaphase promoting complex subunit 1)
- PSMB1 (proteasome 20S subunit beta 1)
- BUB3 (BUB3 mitotic checkpoint protein)
- MAD2L1 (mitotic arrest deficient 2 like 1)
- CDC26 (cell division cycle 26)
- PSMC5 (proteasome 26S subunit, ATPase 5)
- PSMB6 (proteasome 20S subunit beta 6)
- ANAPC10 (anaphase promoting complex subunit 10)
- PSMD8 (proteasome 26S subunit, non-ATPase 8)
- ANAPC11 (anaphase promoting complex subunit 11)
- ANAPC7 (anaphase promoting complex subunit 7)
- PSEN1 (presenilin 1)
- MAD2L2 (mitotic arrest deficient 2 like 2)
- PSMC3 (proteasome 26S subunit, ATPase 3)
- RPS27A (ribosomal protein S27a)
- PSMB9 (proteasome 20S subunit beta 9)
- PSMD3 (proteasome 26S subunit, non-ATPase 3)
- UBE2C (ubiquitin conjugating enzyme E2 C)
- ABL1 (ABL proto-oncogene 1, non-receptor tyrosine kinase)
- PSMA2 (proteasome 20S subunit alpha 2)
- PSME2 (proteasome activator subunit 2)
- PSMB2 (proteasome 20S subunit beta 2)
- ANAPC5 (anaphase promoting complex subunit 5)
- PSMC4 (proteasome 26S subunit, ATPase 4)
- PSMD2 (proteasome 26S subunit ubiquitin receptor, non-ATPase 2)
- FZR1 (fizzy and cell division cycle 20 related 1)
- LIMK1 (LIM domain kinase 1)
- FBXO5 (F-box protein 5)
- SMAD7 (SMAD family member 7)
